SARM1 (Homo sapiens): relations recorded in curated interaction databases

SARM1 interacts with AKAP1 (BioGRID) [PMID 34079125]; C1orf87 (IntAct/BioGRID) [PMID 28514442, 33961781]; CARNMT1 (IntAct/BioGRID) [PMID 26186194, 28514442, 33961781]; CAV3 (IntAct/BioGRID) [PMID 28514442, 33961781]; CCDC47 (BioGRID) [PMID 21903422]; CCNF (BioGRID) [PMID 36114006]; CDIPT (BioGRID) [PMID 21903422]; CELA2A (BioGRID) [PMID 33961781]; CHRM4 (IntAct/BioGRID) [PMID 28514442, 33961781]; CLGN (BioGRID) [PMID 21903422]; GHITM (IntAct/BioGRID) [PMID 21903422, 28514442, 33961781]; GYPA (BioGRID) [PMID 33961781]; HCST (BioGRID) [PMID 33961781]; HYOU1 (BioGRID) [PMID 21903422]; IRAK1 (BioGRID) [PMID 21903422]; IRAK2 (BioGRID) [PMID 21903422]; KDSR (BioGRID) [PMID 33961781]; LMBR1L (BioGRID) [PMID 31073040]; MAPT (BioGRID) [PMID 36634849]; MKRN2 (BioGRID) [PMID 32460013]; MTCH2 (BioGRID) [PMID 32877691]; MYD88 (IntAct/BioGRID) [PMID 17258210, 26592460]; NFXL1 (BioGRID) [PMID 21903422]; NLRX1 (BioGRID) [PMID 21903422]; NPTN (BioGRID) [PMID 33961781].
SARM1 interacts with NRP1 (BioGRID) [PMID 34709727]; NTRK1 (BioGRID) [PMID 25921289]; OCIAD1 (BioGRID) [PMID 32877691]; PIK3AP1 (BioGRID) [PMID 27909057]; PINK1 (BioGRID) [PMID 23885119]; PLEKHA4 (BioGRID) [PMID 31091453]; POC1B (IntAct/BioGRID) [PMID 28514442, 33961781]; PPT1 (BioGRID) [PMID 26217791]; RHOT2 (IntAct/BioGRID) [PMID 28514442, 33961781]; RNF2 (BioGRID) [PMID 24457600]; RS1 (IntAct) [PMID 17804407]; SEMA4C (BioGRID) [PMID 33961781]; SHISA3 (BioGRID) [PMID 33961781]; STT3A (BioGRID) [PMID 21903422]; TACSTD2 (BioGRID) [PMID 33961781]; TICAM1 (IntAct) [PMID 26592460]; TICAM2 (IntAct/BioGRID) [PMID 17258210, 26592460]; TIRAP (IntAct) [PMID 26592460]; TOMM20 (BioGRID) [PMID 23885119]; TRAF2 (BioGRID) [PMID 23885119]; TRAF6 (BioGRID) [PMID 23885119]; TRIM67 (BioGRID) [PMID 36215168]; UXT (IntAct) [PMID 24021647]; ZG16B (IntAct/BioGRID) [PMID 28514442, 33961781].